# ITM2B-related cerebral amyloid angiopathy 1

Organism: Danio rerio
Source: Alliance of Genome Resources disease annotations
Evidence codes: IEA electronic annotation

A cerebral amyloid angiopathy characterized by onset in the 4th to 6th decade of life, progressive mental deterioration, spasticity, muscular rigidity but no tremors, spontaneous movements or sensory changes that has material basis in heterozygous mutation in the ITM2B gene on chromosome 13q14.

Associated genes (2):
- itm2ba (integral membrane protein 2Ba): marker via orthology, IEA based on ITM2B (Hsa)
- itm2bb (integral membrane protein 2Bb): marker via orthology, IEA based on ITM2B (Hsa)

Identifier: DOID:0070029
Synonyms: ABRI AMYLOIDOSIS; cerebral amyloid angiopathy, British type; familial British dementia; FBD; presenile dementia with spastic ataxia
Parent terms: is a autosomal dominant disease; is a CST3-related cerebral amyloid angiopathy; is a cerebral amyloid angiopathy
